# RNA methyltransferase activity (GO:0008173)

Organism: Caenorhabditis elegans
Source: WormEnrichr library GO Molecular Function GeneRIF Predicted zscore
Set type: genes predicted for the term from their co-expression with genes already linked to it

Genes (200):
secs-1, cdc-5L, smgl-2, hcp-1, apc-17, swsn-7, dsh-2, ani-1, F59H6.5, lin-35, glh-3, gsox-1, fbxa-210, snpc-4, prp-8, hex-4, plk-1, bltp-2, B0205.1, cdk-4, gldr-2, rcq-5, hsr-9, ubr-5, Y69A2AR.16,
drh-3, R11D1.1, set-3, spt-5, fcd-2, ints-8, Y52B11A.11, him-10, lido-5, sftb-1, flh-1, hda-3, orc-4, ctf-18, WBGene00022693, gon-4, mcm-4, rpc-1, isw-1, Y79H2A.3, mes-3, rif-1.1, scc-1, hrpf-2, xpo-1,
nop-1, cdl-1, hira-1, cfp-1, dcr-1, spr-5, rsd-6, ZK228.1, pole-1, capg-1, npp-10, san-1, npp-8, capg-2, glh-1, T16G12.6, citk-2, mau-2, T07F8.4, C49F5.6, F54B3.1, hcf-1, taf-5, lmn-1, lex-1,
trr-1, ergo-1, npp-15, F10E9.3, C28A5.2, npp-3, efl-1, set-9, ztf-8, tim-1, him-1, lin-13, hcp-6, apc-1, smc-5, hasp-1, smcl-1, gfl-1, ythc-2, vrk-1, lsd-1, gro-1, pig-1, icp-1, mcm-7,
pold-2, met-2, mtr-4, rod-1, ints-7, mcm-6, glh-4, top-2, him-17, nrde-3, brf-1, cyk-4, ubq-1, glel-1, imb-2, edc-4, lin-49, Y110A7A.9, swsn-6, T07F8.1, spdl-1, set-5, rnr-1, btf-1, bmk-1,
gpr-2, F33H12.6, smg-3, zen-4, pap-1, R04D3.4, mes-4, mcm-3, teg-4, set-24, ccep-97, mtk-1, brc-1, eri-1, lin-65, nfi-1, rgr-1, eftu-2, lep-2, cfim-2, lin-53, spr-4, atm-1, toe-2, pcn-1,
apr-1, syf-3, rpa-1, aspm-1, swsn-9, F56B3.4, Y45G5AM.7, tftc-3, phf-15, F16B12.6, spt-16, cec-6, cpsf-3, npp-6, rpb-2, eri-5, hel-1, spd-5, citk-1, set-25, rnh-2, lin-61, ddx-17, csb-1, ari-1.3,
cup-14, sna-2, let-363, npp-21, div-1, set-21, zipt-3, kle-2, athp-2, gcn-2, ndc-80, smc-4, ulp-2, hrpk-2, gip-2, drsh-1, ivph-3, mdf-1, fzy-1, sdc-1, C28A5.1, knl-1, cku-70, mus-101, cdk-1
